# REACTOME_FORMATION_OF_SENESCENCE_ASSOCIATED_HETEROCHROMATIN_FOCI_SAHF

Organism: Mus musculus
Source: MSigDB 2026.2.Mm, Reactome pathways

Formation of Senescence-Associated Heterochromatin Foci (SAHF)

Members (16):
- Asf1a (anti-silencing function 1A histone chaperone)
- Cabin1 (calcineurin binding protein 1)
- Ep400 (E1A binding protein p400)
- H1f0 (H1.0 linker histone)
- H1f1 (H1.1 linker histone, cluster member)
- H1f3 (H1.3 linker histone, cluster member)
- H1f4 (H1.4 linker histone, cluster member)
- H1f5 (H1.5 linker histone, cluster member)
- Hira (histone cell cycle regulator)
- Hmga1 (high mobility group AT-hook 1)
- Hmga1b (high mobility group AT-hook 1B)
- Hmga2 (high mobility group AT-hook 2)
- Lmnb1 (lamin B1)
- Rb1 (RB transcriptional corepressor 1)
- Trp53 (transformation related protein 53)
- Ubn1 (ubinuclein 1)

Exact source: R-MMU-2559584
